Organism: Saccharomyces cerevisiae S288C
Source: Gene Ontology annotations
Aspect: biological process
Evidence codes: IGI genetic interaction; IMP mutant phenotype

Genes annotated directly (7):
- VPS20 (ESCRT-III subunit protein VPS20): involved in, IMP PMID:19234443; IGI with DOA4 PMID:23444383; IGI with BRO1 PMID:23444383
- DID4 (ESCRT-III subunit protein DID4): involved in, IMP PMID:19234443
- VPS24 (ESCRT-III subunit protein VPS24): involved in, IMP PMID:19234443
- BRO1 (Bro1p): involved in, IGI with DOA4 PMID:23444383; IGI with VPS20 PMID:23444383; IMP PMID:23444383
- VPS4 (AAA family ATPase VPS4): involved in, IMP PMID:19234443
- DOA4 (ubiquitin-specific protease DOA4): involved in, IGI with VPS20 PMID:23444383; IGI with BRO1 PMID:23444383
- SNF7 (ESCRT-III subunit protein SNF7): involved in, IMP PMID:19234443

GO term: intralumenal vesicle formation
The invagination of the endosome membrane and resulting formation of a vesicle within the lumen of the endosome.
Identifier: GO:0070676
Synonyms: endosome membrane budding
Parent terms: is a vesicle budding from membrane; is a endosome organization
